gap junction assembly
Homo sapiens, Harmonizome dataset GO Biological Process Annotations 2025

Assembly of gap junctions, which are found in most animal tissues, and serve as direct connections between the cytoplasms of adjacent cells. They provide open channels through the plasma membrane, allowing ions and small molecules (less than approximately a thousand daltons) to diffuse freely between neighboring cells, but preventing the passage of proteins and nucleic acids. (Gene Ontology, GO_0016264)

Link: http://amigo.geneontology.org/amigo/term/GO:0016264
Set type: biological process
Association: gene-biological process associations from curated gene annotations
Measurement: association by literature curation

Genes (6):
GJB6, GJB2, GJD3, GJA1, GJA5, GJB1
